Organism: Homo sapiens
Source: Enrichr library Enrichr Users Contributed Lists 2020
Set type: gene lists contributed by users
Resource: https://maayanlab.cloud/Enrichr

Genes (136):
GORASP2, DYNLL1, UBE2K, MGST1, CHMP2A, SMAD3, RPS26P11, TARS2, DIABLO, CSRP1, GLB1, HACL2, COPS3, UBE2I, AKR7L, SEC23B, SNRPD2, DDX6, ERAP1, UBLCP1, RAB11B, GLRX3, LRP1, TMED4, GABARAPL2,
CDC73, RRP1B, QTRT1, UCHL5, CAP2, U2AF1, RPS26, AK3, TBL2, SUSD2, PPP4R1, MRPL17, DNAJA1, CLPP, CD44, ATXN2, ADH5, USP10, AKR7A3, CDA, HADH, TBCB, MRPL19, GTF2F2, ISY1-RAB43,
PAIP1, PPM1F, PTPN1, SMAD2, STAM2, PTK2, PPP2CA, SSR1, PMVK, FTH1, PMM2, PPP1CB, SKP1, NEDD4, PTPN12, RPS23, DR1, NUP54, UBL4A, PPIE, QKI, FKBP9, DDI2, MRPL43, AIMP2,
TBCE, PPT1, TXNRD2, FAH, CALM2, NOD1, SNRPF, ERGIC1, POMP, AP2M1, NFS1, ARFGAP3, SSH3, PSMB7, FMR1, OBSCN, HS1BP3, PRKAR2A, RAB5C, SYNPO, SCP2, ATP1B1, MAGOHB, EMC2, DARS2,
DNAJA3, PITPNB, RANBP9, ASRGL1, ISY1, DYNC1LI1, PRKAA1, TIA1, PC, CLTB, EMG1, TSG101, NUP98, CDC5L, EIF3J, BCCIP, CAMK2D, PDXP, FAF1, BAG2, MRPL38, TST, HBA1, EEF1E1, RNMT,
PXN, GAR1, PPP1CC, HDDC2, KPNA6, EDIL3, AAAS, NUP214, AKR7A2, HBA2, STAT3

Set: wt-CIC-CIConly
